# GO0045927 positive regulation of growth

Organism: Mus musculus
Source: miEAA, miRWalk GO mature

microRNAs (5):
- mmu-miR-541-5p
- mmu-miR-17-5p
- mmu-miR-124-3p
- mmu-miR-324-3p
- mmu-miR-136-5p
